Gene set: sympathetic ganglion development (GO:0061549)
Species: Danio rerio
Database: FishEnrichr library GO Biological Process GeneRIF Predicted zscore
Set type: genes predicted for the term from their co-expression with genes already linked to it

Genes (75):
sox10 thrb cntn1b rln1 vamp2 foxo4 sox5 calb2b six3b tet3 wnt9b isl1a mab21l1 prnpa asic4b pitx2 ndrg1b hoxd4a otx2b gsk3ba tbx2b snap25a atp6v0cb hs3st3l rgs4
gbx2 six7 ndrg4 slc6a5 ptger4a barx1 zbtb4 glra1 foxo3b nr2f1a opn1lw1 erbb3a phox2bb slc4a4a slc9a3.2 kif1b slc17a7a inab cdc14aa cacng2a elovl4b col4a6 vsx1 isl2a clstn1
arhgap1 nav3 shox fgfr2 sptan1 chodl irx4a myo1b opn1lw2 atp1a1a.5 satb2 maptb macf1a rho slc6a9 shox2 gatd3l appa pax6b esr1 dmxl2 hoxb8a robo2 cacna1aa elavl4
